# procollagen-proline 4-dioxygenase activity

Organism: Xenopus tropicalis
Source: Gene Ontology annotations
Aspect: molecular function
Evidence codes: IBA biological aspect of ancestor; IEA electronic annotation

Catalysis of the reaction: procollagen L-proline + 2-oxoglutarate + O2 = procollagen trans-4-hydroxy-L-proline + succinate + CO2.

Genes annotated directly: enables, IEA; IBA (4):
- p4ha3 (prolyl 4-hydroxylase subunit alpha 3)
- LOC100492280 (prolyl 4-hydroxylase subunit alpha-1)
- p4ha2 (prolyl 4-hydroxylase, alpha polypeptide 2)
- p4ha1 (prolyl 4-hydroxylase, alpha polypeptide 1)

Identifier: GO:0004656
Synonyms: procollagen-proline,2-oxoglutarate-4-dioxygenase activity
Parent terms: is a procollagen-proline dioxygenase activity; is a peptidyl-proline 4-dioxygenase activity
